microRNA set: UACAUGC
Species: Gallus gallus
Database: miEAA, miRBase Seed family mature

microRNAs (1):
- gga-miR-7478-3p
